CREBZF (CREB/ATF bZIP transcription factor)
Homo sapiens, ChEA3, GTEx co-expression library

Content: the 300 genes whose expression follows the factor's most closely across GTEx samples

Co-expressed genes (300):
SRSF11, RBM25, PRP4K, NKTR, TIA1, RBM39, FNBP4, ARGLU1, PNISR, SF3B1, CCNL2, KHDC4, CPSF6, ZRANB2, OGT, SREK1, MYSM1, GATAD1, HNRNPDL, PAXBP1, CCNT2, MED23, ZBED5, METTL3, RBM5,
NPHP3, WDR11, DDX17, HNRNPH1, SRSF5, AHSA2P, FUBP1, PSMA3-AS1, PNN, BCLAF1, TTC17, SETD5, MON2, DMTF1, TTC14, PRPF39, ZNF354B, SRRM1, CHD6, SRRM2, UHRF2, TARDBP, DIDO1, U2SURP, LENG8,
ZKSCAN8, MRNIP, METTL17, MFSD8, RNPC3, LUC7L2, DDX39B, SENP6, PRPF3, RBMX, ZNF662, SENP7, SRSF1, MSANTD2, CEP95, YTHDC2, PAN3, CLK1, ANKRA2, NUMA1, MRPL28, PHIP, SUN1, ARMCX4, ZNF207,
ZC3H11A, ZNF655, ZNF12, CLK2, HNRNPA3, TAF1C, GOLGB1, CINP, ZFC3H1, HGSNAT, PRPF38B, RBM33, WDR27, ZNF514, ANKHD1, ZNF37BP, GOLGA8A, ZNF266, PCGF3, MAN2C1, SH3BP5-AS1, MAML1, POGZ, CTPS2, CARF,
RBM26, ALG13, CCDC14, ZNF83, AKAP9, WDR19, INO80D, PI4KB, SMAD4, CDK13, TXNL4A, SRSF2, ANKRD49, CIRBP, ATP6V1F, ING5, NSMCE4A, LUC7L3, ZNF841, HNRNPH3, SPICE1, KMT2A, PPP6R3, CENPC, UBE2M,
SMARCC2, LUC7L, MTR, CEP44, NHLRC3, ANAPC4, SON, ZNF300, WDR33, RXRB, MDM4, GET3, NSUN5P1, POP4, TMEM147-AS1, ANAPC11, MARCHF6, DVL3, SNRNP70, TTC1, DPH7, SMC5, VPS54, ASXL1, SRSF6,
SFSWAP, ZNF251, ZNF767P, SFPQ, PHF2, GIGYF1, ZNF783, PFDN6, COMMD9, AKAP17A, ELOC, VPS13C, TRIM52, RBM6, STX16, EMC8, EOLA2-DT, KMT2E, FAM76B, PTRHD1, NAA38, TUBGCP6, ITFG2, ZNF345, OFD1,
POMP, UNK, GFOD3P, N4BP2L2, ZNF558, KHNYN, NEDD8, NACC1, TIMM10, DICER1, RSRP1, POLI, MRPS11, MRPL47, DCAF16, NSD3, SLC25A36, TAF13, SDHAP1, TIAL1, KLF3-AS1, TAF1, ZNF577, NFAT5, ACOT8,
DDX5, ZNF439, GOLGA8B, ANAPC15, TNRC6A, ZMYM6, POFUT2, RUSF1, ZNF280D, UBL7, C1orf50, WSB1, FAM193B, GTF3C6, FIBP, EMC7, DDA1, TMED4, ZNF518A, AP2S1, GGA2, SRSF4, ZFP62, DDX42, HNRNPD,
MIEN1, BTAF1, ATP5MF, FAM111A, PHC3, LRIG2, RABIF, ZBTB40, NDUFA2, KMT5B, ZNF512, SNF8, FHIP2B, WDR6, ZNF559, AMT, WBP1, DNAJC7, NDUFB6, PAN2, IDUA, RAD51-AS1, NONO, ACOT13, POLR2J,
MON1A, EPM2AIP1, ANKRD10, CCAR1, PUM2, ARID4B, HNRNPA1, SRSF7, ODF2L, SNAP29, TMEM161B, NUTF2, MTA1, TOMM22, SPEN, PTAR1, ZNF384, UBE2L3, RTF2, MRI1, CTDSP2, UBE2Q2P1, ELOB, NXF1, MPHOSPH8,
ANKZF1, UBL5, NUP160, ACIN1, RBM19, RPS27A, ZNF606, RBL2, ATG2B, LRP6, RPL5, GON4L, NDUFAF1, MALAT1, SLTM, ERCC5, CMC2, ZNF182, ILF3, PEX1, RPL32P3, NFKBIB, YJU2B, ZNF791, PPWD1
